# clathrin coat assembly

Organism: Sus scrofa
Source: Gene Ontology annotations
Aspect: biological process
Evidence codes: IBA biological aspect of ancestor; IEA electronic annotation

The process that results in the assembly of clathrin triskelia into the ordered structure known as a clathrin cage.

Genes annotated directly (6):
- FCHO1 (FCH and mu domain containing endocytic adaptor 1): involved in, IBA; IEA
- CLINT1 (clathrin interactor 1): involved in, IBA
- HIP1 (huntingtin interacting protein 1): involved in, IBA
- HIP1R (huntingtin interacting protein 1 related): involved in, IBA; IEA
- CLTC (clathrin heavy chain): involved in, IBA
- FCHO2 (FCH and mu domain containing endocytic adaptor 2): involved in, IBA; IEA

Genes annotated directly: involved in, IEA (10):
- A0A287AA37
- CALY (calcyon neuron specific vesicular protein)
- CLTA (clathrin light chain A)
- EPS15 (epidermal growth factor receptor pathway substrate 15)
- GAK (cyclin G associated kinase)
- NSG1 (neuronal vesicle trafficking associated 1)
- NSG2 (neuronal vesicle trafficking associated 2)
- PICALM (phosphatidylinositol binding clathrin assembly protein)
- SNAP91 (synaptosome associated protein 91)
- SYNJ2 (synaptojanin 2)

Identifier: GO:0048268
Synonyms: clathrin cage assembly
Parent terms: is a protein-containing complex assembly
